Thermoanaerobacter sp. X514: curated Gene Ontology annotations
Source: UniProt-GOA
Evidence codes: ISS sequence or structural similarity

biotin biosynthetic process (biological process, GO:0009102)
- bioF (8-amino-7-oxononanoate synthase): involved in, ISS

glycerol metabolic process (biological process, GO:0006071)
- glpK (Glycerol kinase): involved in, ISS

8-amino-7-oxononanoate synthase activity (molecular function, GO:0008710)
- bioF: enables, ISS

glycerol kinase activity (molecular function, GO:0004370)
- glpK: enables, ISS

glycine C-acetyltransferase activity (molecular function, GO:0008890)
- bioF: enables, ISS

pyridoxal phosphate binding (molecular function, GO:0030170)
- bioF: enables, ISS
